FABP6 (Homo sapiens): relations recorded in curated interaction databases

FABP6 interacts with C7 (BioGRID) [PMID 33961781]; OSBPL8 (BioGRID) [PMID 33961781]; TJP2 (IntAct) [PMID 31585087].